GO term: negative regulation of chemokine production
Species: Rattus norvegicus
Database: Gene Ontology annotations
Description: Any process that stops, prevents, or reduces the frequency, rate, or extent of chemokine production.
Identifier: GO:0032682
Synonyms: down regulation of chemokine production; down-regulation of chemokine production; downregulation of chemokine production
Parent terms: is a negative regulation of cytokine production; is a regulation of chemokine production
Regulates: negatively regulates chemokine production
Child terms with annotated genes: negative regulation of chemokine (C-X-C motif) ligand 9 production (1); negative regulation of monocyte chemotactic protein-1 production (7); negative regulation of macrophage inflammatory protein 1 alpha production (3); negative regulation of chemokine (C-C motif) ligand 4 production (1); negative regulation of chemokine (C-C motif) ligand 5 production (5); negative regulation of IP-10 production (4); negative regulation of chemokine (C-X-C motif) ligand 2 production (5)
Aspect: biological process
Evidence codes: IEA electronic annotation; IMP mutant phenotype; ISO sequence orthology; ISS sequence or structural similarity

Genes annotated directly (7):
- Elane (elastase, neutrophil expressed): involved in, IEA; ISO
- Epha2 (Eph receptor A2): acts upstream of or within, ISO
- F2rl1 (F2R like trypsin receptor 1): involved in, IEA; ISO
- Il6 (interleukin 6): acts upstream of or within, ISO
- Mir26b (microRNA 26b): acts upstream of, ISO
- Sigirr (single Ig and TIR domain containing): involved in, ISS; ISO
- Suz12 (SUZ12 polycomb repressive complex 2 subunit): involved in, IMP PMID:23192652

Genes annotated directly: involved in, ISO (7):
- Mir106a (microRNA 106a)
- Mir214 (microRNA 214)
- Mir17 (microRNA 17)
- Lilrb4 (leukocyte immunoglobulin like receptor B4)
- Lgals5 (galectin 5)
- Mir34a (microRNA 34a)
- Mir140 (microRNA 140)

Further genes annotated to more specific terms (17):
Mir146a, Oas3, Nr1h4, Apod, Mul1, Oas1a, Sirpa, Erbin, Klf4, Mefv, Ticam2, C1qtnf3, Arg2, Socs5, Cd24, Gstp1, Map2k5
